Organism: Dictyostelium discoideum
Source: Gene Ontology annotations
Aspect: molecular function
Evidence codes: IBA biological aspect of ancestor; IEA electronic annotation

Genes annotated directly (2):
- prpf39 (pre-mRNA processing factor 39): contributes to, IBA
- snrpC (C2H2-type zinc finger-containing protein): enables, IEA

GO term: pre-mRNA 5'-splice site binding
Binding to a pre-mRNA 5' splice site sequence.
Identifier: GO:0030627
Synonyms: pre-mRNA 5' splice site binding
Parent terms: is a pre-mRNA binding
